# chr10 109195234 109246855

Organism: Rattus norvegicus
Source: miEAA, miRBase Cluster precursor

microRNAs (4):
rno-mir-3562, rno-mir-3594, rno-mir-3065, rno-mir-338
